# RP11-474P12.5

Organism: Homo sapiens
Source: miEAA, NPInter mature

microRNAs (12):
- hsa-miR-129-5p
- hsa-miR-329-3p
- hsa-miR-23a-3p
- hsa-miR-5590-3p
- hsa-miR-19b-1-5p
- hsa-miR-377-3p
- hsa-miR-299-3p
- hsa-miR-3167
- hsa-miR-335-3p
- hsa-miR-876-5p
- hsa-miR-219a-5p
- hsa-miR-23b-3p
